# MOB3B

Organism: Homo sapiens
Source: miEAA, NPInter mature

microRNAs (11):
- hsa-miR-141-3p
- hsa-miR-15a-3p
- hsa-miR-15b-3p
- hsa-miR-16-1-3p
- hsa-miR-195-3p
- hsa-miR-200a-3p
- hsa-miR-424-3p
- hsa-miR-495-3p
- hsa-miR-497-3p
- hsa-miR-5688
- hsa-miR-6838-5p
